Organism: Homo sapiens
Source: Harmonizome dataset HPO Gene-Disease Associations
Set type: phenotype
Association: gene-phenotype associations by mapping disease genes to disease phenotypes
Measurement: association by data aggregation

Genes (49):
- ACAN (aggrecan)
- AGPS (alkylglycerone phosphate synthase)
- ALPL (alkaline phosphatase, biomineralization associated)
- ASXL1 (ASXL transcriptional regulator 1)
- B3GLCT (beta 3-glucosyltransferase)
- BMPR1B (bone morphogenetic protein receptor type 1B)
- CANT1 (calcium activated nucleotidase 1)
- CHST3 (carbohydrate sulfotransferase 3)
- COG1 (component of oligomeric golgi complex 1)
- COL11A1 (collagen type XI alpha 1 chain)
- COL11A2 (collagen type XI alpha 2 chain)
- COL1A1 (collagen type I alpha 1 chain)
- COL1A2 (collagen type I alpha 2 chain)
- COL2A1 (collagen type II alpha 1 chain)
- COMP (cartilage oligomeric matrix protein)
- CRTAP (cartilage associated protein)
- DDR2 (discoidin domain receptor tyrosine kinase 2)
- DHCR24 (24-dehydrocholesterol reductase)
- DYM (dymeclin)
- EVC (EvC ciliary complex subunit 1)
- EVC2 (EvC ciliary complex subunit 2)
- FGFR1 (fibroblast growth factor receptor 1)
- FGFR3 (fibroblast growth factor receptor 3)
- FLNB (filamin B)
- GDF5 (growth differentiation factor 5)
- GNPAT (glyceronephosphate O-acyltransferase)
- GPC6 (glypican 6)
- HDAC6 (histone deacetylase 6)
- HSPG2 (heparan sulfate proteoglycan 2)
- IFT122 (intraflagellar transport 122)
- IFT80 (intraflagellar transport 80)
- IHH (Indian hedgehog signaling molecule)
- INPPL1 (inositol polyphosphate phosphatase like 1)
- LBR (lamin B receptor)
- MATN3 (matrilin 3)
- MMP13 (matrix metallopeptidase 13)
- P3H1 (prolyl 3-hydroxylase 1)
- PCYT1A (phosphate cytidylyltransferase 1A, choline)
- PEX7 (peroxisomal biogenesis factor 7)
- PPIB (peptidylprolyl isomerase B)
- PRKAR1A (protein kinase cAMP-dependent type I regulatory subunit alpha)
- RMRP (RNA component of mitochondrial RNA processing endoribonuclease)
- SHOX (SHOX homeobox)
- SLC26A2 (solute carrier family 26 member 2)
- SLC35D1 (solute carrier family 35 member D1)
- SOX9 (SRY-box transcription factor 9)
- TBX15 (T-box transcription factor 15)
- WDR35 (WD repeat domain 35)
- WNT5A (Wnt family member 5A)

Gene set: disproportionate short-limb short stature
A type of disproportionate short stature characterized by a short limbs but an average-sized trunk. (Human Phenotype Ontology, HP_0008873)
Link: http://compbio.charite.de/hpoweb/showterm?id=HP:0008873
